# PMC5406541-CAS-108-612-s003.xlsx-Table S3-Table S3 Up-regualted Genes By The Knockdown Of FRMD5

Organism: Homo sapiens
Source: Enrichr library Rummagene signatures
Set type: gene sets mined from supplementary tables of open-access papers
Resource: https://rummagene.com/

Labelled up (47):
- AKR1B10 (aldo-keto reductase family 1 member B10)
- AKR1B15 (aldo-keto reductase family 1 member B15)
- ANGPTL4 (angiopoietin like 4)
- ANK2 (ankyrin 2)
- AQP3 (aquaporin 3 (Gill blood group))
- ATOSB (atos homolog B)
- BMF (Bcl2 modifying factor)
- C2 (complement C2)
- CALHM3 (calcium homeostasis modulator 3)
- CAMP (cathelicidin antimicrobial peptide)
- CCDC85A (coiled-coil domain containing 85A)
- CCRL2 (C-C motif chemokine receptor like 2)
- CFAP70 (cilia and flagella associated protein 70)
- CNTN1 (contactin 1)
- DAPP1 (dual adaptor of phosphotyrosine and 3-phosphoinositides 1)
- EGLN3 (egl-9 family hypoxia inducible factor 3)
- FBXW10 (F-box and WD repeat domain containing 10)
- FBXW10B (F-box and WD repeat domain containing 10B)
- FTL (ferritin light chain)
- GALNT9 (polypeptide N-acetylgalactosaminyltransferase 9)
- GRM8 (glutamate metabotropic receptor 8)
- KRT80 (keratin 80)
- KRT86 (keratin 86)
- LAMA3 (laminin subunit alpha 3)
- LEFTY1 (left-right determination factor 1)
- LRRC66 (leucine rich repeat containing 66)
- LURAP1L (leucine rich adaptor protein 1 like)
- MAP6 (microtubule associated protein 6)
- MICOS10 (mitochondrial contact site and cristae organizing system subunit 10)
- MKNK2 (MAPK interacting serine/threonine kinase 2)
- NEK10 (NIMA related kinase 10)
- PLAU (plasminogen activator, urokinase)
- PLXDC1 (plexin domain containing 1)
- PNRC1 (proline rich nuclear receptor coactivator 1)
- POFUT1 (protein O-fucosyltransferase 1)
- PPP1R1B (protein phosphatase 1 regulatory inhibitor subunit 1B)
- RAB19 (RAB19, member RAS oncogene family)
- RASAL2 (RAS protein activator like 2)
- SCEL (sciellin)
- SDR16C5 (short chain dehydrogenase/reductase family 16C member 5)
- SLC35D1 (solute carrier family 35 member D1)
- SLC46A3 (solute carrier family 46 member 3)
- TCHH (trichohyalin)
- TMSB4X (thymosin beta 4 X-linked)
- TSPAN8 (tetraspanin 8)
- WNT7A (Wnt family member 7A)
- WNT7B (Wnt family member 7B)

Study: PMC5406541
